# glycerol-3-phosphate dehydrogenase [NAD(P)+] activity

Organism: Sus scrofa
Source: Gene Ontology annotations
Aspect: molecular function
Evidence codes: IBA biological aspect of ancestor

Catalysis of the reaction: sn-glycerol 3-phosphate + NAD(P)+ = glycerone phosphate + NAD(P)H + H+.

Genes annotated directly (1):
- GPD1 (glycerol-3-phosphate dehydrogenase 1): enables, IBA

Shown not to apply (2):
- A0A287AV28: enables, IBA
- GPD1L (glycerol-3-phosphate dehydrogenase 1 like): enables, IBA

Identifier: GO:0047952
Synonyms: glycerol phosphate dehydrogenase (nicotinamide adenine dinucleotide (phosphate)) activity; glycerol-3-phosphate dehydrogenase (NAD(P)+) activity
Parent terms: is a oxidoreductase activity, acting on the CH-OH group of donors, NAD or NADP as acceptor
Child terms with annotated genes: glycerol-3-phosphate dehydrogenase (NAD+) activity (1)
